# spliceosomal complex disassembly

Organism: Caenorhabditis elegans
Source: Gene Ontology annotations
Aspect: biological process
Evidence codes: IBA biological aspect of ancestor; IEA electronic annotation

Disassembly of a spliceosomal complex with the ATP-dependent release of the product RNAs, one of which is composed of the joined exons. In cis splicing, the other product is the excised sequence, often a single intron, in a lariat structure.

Genes annotated directly (3):
- dnj-22 (J domain-containing protein): involved in, IBA
- mog-7 (GCF C-terminal domain-containing protein): involved in, IEA
- stip-1 (Septin and tuftelin-interacting protein 1 homolog;Tuftelin interacting protein N-terminal domain-containing protein): involved in, IEA; IBA

Identifier: GO:0000390
Synonyms: spliceosome complex disassembly
Parent terms: is a protein-RNA complex disassembly; part of mRNA splicing, via spliceosome
